microRNA set: CHL1
Species: Homo sapiens
Database: miEAA, miRTarBase mature

microRNAs (6):
- hsa-miR-10a-5p
- hsa-miR-132-3p
- hsa-miR-181a-5p
- hsa-miR-182-5p
- hsa-miR-335-5p
- hsa-miR-590-5p
